Organism: Macaca mulatta
Source: Gene Ontology annotations
Aspect: molecular function
Evidence codes: IBA biological aspect of ancestor; IEA electronic annotation

Genes annotated directly (1):
- LRP2 (LDL receptor related protein 2): enables, IBA

Genes annotated directly: enables, IEA (9):
ABHD2 AMHR2 CRYM MLNR MTNR1A NPR1 NPR2 NPR3 RXFP1

Further genes annotated to more specific terms (57):
- ADIPOR1 (adiponectin receptor 1)
- ADIPOR2 (adiponectin receptor 2)
- ADRA2A (adrenoceptor alpha 2A)
- ADRA2B (adrenoceptor alpha 2B)
- ADRA2C (adrenoceptor alpha 2C)
- ADRB3 (adrenoceptor beta 3)
- ALDH1A3 (aldehyde dehydrogenase 1 family member A3)
- AR (androgen receptor)
- ATP1A1 (ATPase Na+/K+ transporting subunit alpha 1)
- C2CD2L (C2CD2 like)
- CALCR (calcitonin receptor)
- CALCRL (calcitonin receptor like receptor)
- CCKAR (cholecystokinin A receptor)
- CCKBR (cholecystokinin B receptor)
- CDH13 (cadherin 13)
- CMKLR1 (chemerin chemokine-like receptor 1)
- CMKLR2 (chemerin chemokine-like receptor 2)
- CRHBP
- CRHR1
- CRHR2
- CTSH (cathepsin H)
- DRD4 (dopamine receptor D4)
- EDNRB (endothelin receptor type B)
- EGFR (epidermal growth factor receptor)
- GALR1 (galanin receptor 1)
- GALR2 (galanin receptor 2)
- GALR3 (galanin receptor 3)
- GHR
- GHRHR
- GIPR (gastric inhibitory polypeptide receptor)
- GPER1 (G protein-coupled estrogen receptor 1)
- IDE (insulin degrading enzyme)
- IGF1R (insulin like growth factor 1 receptor)
- INHBA (inhibin subunit beta A)
- INSR (insulin receptor)
- LEPR (leptin receptor)
- LHCGR
- MC3R (melanocortin 3 receptor)
- NR3C1 (nuclear receptor subfamily 3 group C member 1)
- PDE3A (phosphodiesterase 3A)
- PIK3R1 (phosphoinositide-3-kinase regulatory subunit 1)
- PRLR (prolactin receptor)
- PTH1R
- RAMP1 (receptor activity modifying protein 1)
- RAMP2 (receptor activity modifying protein 2)
- RNLS (renalase, FAD dependent amine oxidase)
- SCTR (secretin receptor)
- SEC61B (SEC61 translocon subunit beta)
- SHBG
- SHC1 (SHC adaptor protein 1)
- SLC39A9 (solute carrier family 39 member 9)
- SLC40A1 (solute carrier family 40 member 1)
- SULT2B1 (sulfotransferase family 2B member 1)
- THRA
- THRB
- TTR (transthyretin)
- VIPR1 (vasoactive intestinal peptide receptor 1)

GO term: hormone binding
Binding to an hormone, a naturally occurring substance secreted by specialized cells that affect the metabolism or behavior of cells possessing functional receptors for the hormone. Hormones may be produced by the same, or different, cell as express the receptor.
Identifier: GO:0042562
Parent terms: is a binding
Child terms with annotated genes: androgen binding (3); peptide hormone binding (34); choriogonadotropin hormone binding (1); epidermal growth factor binding (3); epinephrine binding (6); adiponectin binding (3); thyroid hormone binding (6); estrogen binding (1); steroid hormone binding (4)
